BMP signaling pathway (GO:0030509)
Caenorhabditis elegans, WormEnrichr library GO Biological Process AutoRIF

Set type: genes linked to the term through PubMed papers that mention both

Genes (31):
unc-53, daf-16, hpo-11, daf-1, daf-4, mab-21, sfa-1, sma-6, mua-3, bra-2, tsp-12, sma-9, unc-129, lin-12, unc-40, lon-2, sma-2, gpn-1, unc-130, sap-49, bra-1, sup-17, drag-1, arf-6, dbl-1,
dpy-31, dpy-17, tsp-21, daf-7, tsp-14, fbn-1
